Tyrphostin AG 555
Homo sapiens, Probes & Drugs

Targets (40):
- HIF1A (hypoxia inducible factor 1 subunit alpha): biochemical pActivity 5.0
- GRIN2B (glutamate ionotropic receptor NMDA type subunit 2B): biochemical pActivity 6.18
- FTL (ferritin light chain): biochemical pActivity 4.5
- GRIN2C (glutamate ionotropic receptor NMDA type subunit 2C): biochemical pActivity 4.22
- POLB (DNA polymerase beta): biochemical pActivity 4.1
- HPGD (15-hydroxyprostaglandin dehydrogenase): biochemical pActivity 4.6
- FFP: biochemical pActivity 4.2
- TP53 (tumor protein p53): biochemical pActivity 5.35
- CYP1A2 (cytochrome P450 family 1 subfamily A member 2): biochemical pActivity 4.9
- JAK2 (Janus kinase 2): cellular pActivity 5.22
- LMNA (lamin A/C): biochemical pActivity 4.9
- HSD17B10 (hydroxysteroid 17-beta dehydrogenase 10): biochemical pActivity 4.75
- NFKB1 (nuclear factor kappa B subunit 1): biochemical pActivity 5.95
- GMNN (geminin DNA replication inhibitor): biochemical pActivity 5.4
- CHRM1 (cholinergic receptor muscarinic 1): biochemical pActivity 4.95
- ERBB2 (erb-b2 receptor tyrosine kinase 2): biochemical pActivity 4.46
- THPO (thrombopoietin): biochemical pActivity 5.8
- ALDH1A1 (aldehyde dehydrogenase 1 family member A1): biochemical pActivity 4.7
- RECQL (RecQ like helicase): biochemical pActivity 4.7
- PMP22 (peripheral myelin protein 22): biochemical pActivity 4.72
- NPSR1 (neuropeptide S receptor 1): biochemical pActivity 6.1
- GRIN1 (glutamate ionotropic receptor NMDA type subunit 1): biochemical pActivity 6.18
- HSP90AB1 (heat shock protein 90 alpha family class B member 1): biochemical pActivity 4.72
- RORC (RAR related orphan receptor C): biochemical pActivity 4.65
- MAPT (microtubule associated protein tau): biochemical pActivity 4.7
- KMT2A (lysine methyltransferase 2A): biochemical pActivity 4.8
- ALOX12 (arachidonate 12-lipoxygenase, 12S type): biochemical pActivity 4.8
- MEN1 (menin 1): biochemical pActivity 4.8
- HSP90AA1 (heat shock protein 90 alpha family class A member 1): biochemical pActivity 4.72
- MTOR (mechanistic target of rapamycin kinase): cellular pActivity 4.76
- EGFR (epidermal growth factor receptor): biochemical pActivity 6.16; cellular pActivity 6.16
- CYP2C19 (cytochrome P450 family 2 subfamily C member 19): biochemical pActivity 5.0
- CYP2D6 (cytochrome P450 family 2 subfamily D member 6 (gene/pseudogene)): biochemical pActivity 4.5
- GAA (alpha glucosidase): biochemical pActivity 4.4
- ALOX15 (arachidonate 15-lipoxygenase): biochemical pActivity 5.6
- KDM4E (lysine demethylase 4E): biochemical pActivity 5.1
- CYP3A4 (cytochrome P450 family 3 subfamily A member 4): biochemical pActivity 5.6
- MAPK1 (mitogen-activated protein kinase 1): biochemical pActivity 4.5
- BLM (BLM RecQ like helicase): biochemical pActivity 4.58
- FBXO3 (F-box protein 3): biochemical pActivity 4.8
